# TG(20:4(5Z,8Z,11Z,14Z)/18:3(6Z,9Z,12Z)/22:6(4Z,7Z,10Z,13Z,16Z,19Z))

Organism: Homo sapiens
Source: Harmonizome dataset HMDB Metabolites of Enzymes
Set type: metabolite
Association: protein-metabolite associations by manual literature curation
Measurement: association by literature curation

Genes (34):
LIPC MGLL CETP MOGAT3 PNPLA3 CPT2 SLC27A1 CPT1A PNLIPRP1 LIPA PNPLA4 APOB APOA1 PNLIP P4HB DGAT2 MOGAT1 LIPG APOA5 APOC3 PLB1 MTTP CEL DGAT1 APOA4
CES1 MOGAT2 LPL APOE LIPF CD36 LIPE PNLIPRP2 CPT1B

Link: http://www.hmdb.ca/metabolites/HMDB54197
